thiosulfate transmembrane transporter activity
Gallus gallus, Gene Ontology annotations

Enables the transfer of thiosulfate ions, HS2O3(1-), from one side of a membrane to the other.

Identifier: GO:0015117
Synonyms: thiosulphate transporter activity
Parent terms: is a sulfur compound transmembrane transporter activity
Aspect: molecular function
Evidence codes: IBA biological aspect of ancestor

Genes annotated directly (1):
- SLC25A10 (solute carrier family 25 member 10): enables, IBA
